Disease: immunodeficiency 47
Species: Homo sapiens
Database: GenCC gene-disease validity submissions
Identifier: MONDO:0010504

Genes (1):
- ATP6AP1 (ATPase H+ transporting accessory protein 1): moderate (x-linked, Ambry Genetics); limited (x-linked, Illumina) PMID:18227071 PMID:26254189; strong (x-linked, Labcorp Genetics (formerly Invitae)) PMID:27231034; strong (x-linked, PanelApp Australia) PMID:27231034; 1 more
